# BAZ2B (bromodomain adjacent to zinc finger domain 2B)

Organism: Homo sapiens
Source: ChEA3 tissue library, liver
Content: genes co-expressed with the factor in samples of this tissue

Co-expressed genes (300):
RPL7P14, TPM3P7, NFAT5, RP11-536C10.3, PARD3B, UTRN, AC012066.1, NANOGP4, INO80D, AC004945.1, MKRN5P, RP11-759A9.2, AKAP9, TAS2R39, RBM33, KCTD9P5, YBX1P8, GTF3AP5, AC104058.1, COX5BP3, CTD-2535L24.2, ALDH7A1P2, AC013410.1, RP11-107C10.1, TPT1P8,
RP11-144C15.1, MTHFD2P6, RPL23AP29, PHB1P6, NIP7P2, AC017028.1, RPS3P7, IFNWP15, SKINT1L, RP11-792A8.1, RP11-109M19.4, BNIP3P27, PPATP1, RP11-546M4.1, CCT7P2, GAPDHP47, RPL23AP35, HYDIN2, OR1L6, HMGN1P12, THAP12P4, RPL6P2, FAM228B, RPS20P1, RP11-174O3.4,
RP4-669B10.6, RP11-50B3.1, AC073150.6, DDX3P2, HMGN1P28, AC138645.2, AC018442.1, RIMKLBP1, AC007386.3, AC007041.2, RP11-47I22.4, SPDYE4, CTAGE12P, CCDC144A, MTCO1P1, CCDC144BP, RP11-731D1.3, SPCS2P3, RP11-159H10.1, MAB21L3, MTCO1P30, UBN2, CTA-313A17.2, RPL35P3, SETP21,
VDAC1P13, RP11-393N21.1, AC006960.5, FIGN, PGM5P2, POLHP1, SDHDP2, CTBP2P7, PPP2R2DP1, RP11-520B13.8, CTC-471F3.5, RPS6P22, OR2AE1, MORF4L1P5, PSMC1P9, RP5-972B16.2, CHD9, AC006355.3, UGT1A12P, AC009303.3, RP11-263I1.1, SMARCE1P1, RP11-525G12.1, AC008565.1, BLTP1,
BRAF, RP11-109L13.5, NT5C1B-RDH14, RP11-142I2.1, GJA1P1, KMT2C, ERICH3, INTU, RP11-674I16.1, RPL23AP90, CTC-559E9.9, AC073109.2, RSPH6A, OR5AW1P, RP11-443F16.1, KIAA1328, VPS13B, ZNF507, NOPCHAP1, RP11-290L7.3, AC009948.7, ASTN2, RP11-102M11.1, NSRP1P1, RPL5P14,
MTCO1P31, BDP1, ENPP7P14, RPS2P44, RP11-374M1.10, AC017079.3, RP11-995C19.2, FSIP2, TMEM252, SHPRH, ANKRD17, CTC-398G3.6, RP11-614F17.1, NPM1P40, MTRNR2L7, RP11-241F15.5, RPL5P16, EEF1A1P5, ZFHX4, RP11-844P9.4, RP11-74E24.2, CTD-2553L13.7, RP11-798G7.4, AC109829.1, CTB-79E8.3,
RP3-400B16.2, CLDN24, RPL5P7, COBLL1, GOLGB1, MTND6P15, SPATA31D5P, RP11-346C16.2, GCC2, MAML3, TSGA10, RBM22P4, PMFBP1, RP4-733B9.1, GS1-124K5.2, AC004980.10, ZNF705D, SEPTIN10P1, RP11-50D9.4, ADAMTSL3, ANKRD18CP, AC003006.7, DDX50P1, PTMAP1, ATP5MC1P3,
RP11-307E17.9, HYDIN, IFNNP, PDCL3P5, PRAMEF19, RP11-433P17.1, FABP5P5, AC079807.3, ANKRD36, RP11-526A4.1, ENPP7P12, USF3, GTF2IP14, RP11-777B9.5, AC005488.11, RP1-96H9.5, RP11-645C24.6, RPL12P10, SRP68P1, SPINK9, RPL23AP32, PLEKHM3, POTEC, NIPBL, MAGI3,
RP11-1319K7.1, RP11-195E2.2, RP11-30B1.1, KATNBL1P6, LL0XNC01-39B3.1, RP11-188C12.2, EPB41L4A, OR2A2, ZNF471, CTD-2007H13.1, AC018892.9, RP11-83A24.1, OR52D1, ROCK2, CTD-2027I19.2, CCDC172, ZNF233, ZNF782, PEG3, MIPOL1, GCSHP4, BTF3L4P1, AC003080.4, FRK, AC004854.5,
RP11-144C15.2, CTC-563A5.4, RP11-329J18.4, KMT2E, TBCK, ASXL2, BRWD1, ZNF704, TUBB4BP2, RPAP2, VN1R80P, CEP170P1, RP11-476C8.2, RP11-417N10.5, MTRNR2L6, ANKAR, VTI1BP2, SPATA31H1, RP11-274B21.1, MBD5, VPS54, MTRFR, ATAD2B, KPNA5, RPS3AP29,
ZSCAN30, MRTFB, CATSPERT, RP11-203I2.2, NPIPB9, ZSCAN5B, GS1-124K5.9, CREBBP, AC012513.4, AC013410.2, RP11-299A16.1, SERPINI2, RP13-254B10.1, AC009961.5, TMEM182, RP1-76C18.1, NCOA2, MAGI2, ANKRD18A, STK3, ADAM32, CCDC88A, PHC3, PHF3, AC019097.7,
HMGB1P16, RP5-1147A1.1, BIRC6, RELN, REV3L, RP11-254B13.4, RP11-1113L8.6, SIAE, CCDC122, SH3D19, TTC21B, AC016831.6, AKR1B10P2, NCAPGP1, SPDYE10, CH17-64J14.4, CNN2P6, RP11-265B8.5, AC004076.9, OVOL3, AL596220.1, PGAP1, RP11-198M15.1, CDC42EP3P1, ZNF264
